hyaloid cavity
Mus musculus, Alliance of Genome Resources curated wild-type expression

Identifier: EMAPA:17302
Parent terms: part of eye
Child terms with annotated genes: hyaloid vascular plexus (54); vitreous humour (17); vitreous body (3)
Aspect: anatomical structure

Genes expressed here (16):
- Adgre1 (adhesion G protein-coupled receptor E1): (TS27, immunohistochemistry) PMID:20688736; (TS20, immunohistochemistry) PMID:11784073; 1 more
- Ctsb (cathepsin B): (TS21, RNA in situ) PMID:21648018
- Ctsd (cathepsin D): (TS22, RNA in situ) PMID:21648018; (TS27, RNA in situ) PMID:21648018
- Foxc1 (forkhead box C1): (TS19, knock-in reporter) PMID:10395790; (TS20, knock-in reporter) PMID:10395790
- Itga4 (integrin alpha 4): (TS23, immunohistochemistry) PMID:12837626
- Itgb1 (integrin beta 1 (fibronectin receptor beta)): (TS23, immunohistochemistry) PMID:12837626
- Lamc1 (laminin, gamma 1): (TS21, immunohistochemistry) PMID:22222602; (TS23, immunohistochemistry) PMID:22222602; 2 more
- Lyve1 (lymphatic vessel endothelial hyaluronan receptor 1): (TS20, immunohistochemistry) PMID:20688736; (TS28, immunohistochemistry) PMID:20688736; 4 more
- Mmp17 (matrix metallopeptidase 17): (TS17, knock-in reporter) PMID:28926609
- Nid1 (nidogen 1): (TS17, RNA in situ) PMID:1725162
- Nsd2 (nuclear receptor binding SET domain protein 2): (TS22, immunohistochemistry) PMID:25677622
- Pomt1 (protein-O-mannosyltransferase 1): (TS21, immunohistochemistry) PMID:17456771; (TS21, RNA in situ) PMID:17456771
- Ptprm (protein tyrosine phosphatase receptor type M): (TS20, knock-in reporter) PMID:12895029
- Rarb (retinoic acid receptor, beta): (TS20, RNA in situ) PMID:9240560
- Tfap2b (transcription factor AP-2 beta): (TS20, RNA in situ) PMID:31638440
- Thbs1 (thrombospondin 1): (TS21, immunohistochemistry) PMID:12242711; (TS19, immunohistochemistry) PMID:15325561

Further genes annotated to more specific terms (56):
- Lama1 (laminin, alpha 1)
- Fn1 (fibronectin 1)
- Col2a1 (collagen, type II, alpha 1)
- Mtus1 (mitochondrial tumor suppressor 1)
- Pecam1 (platelet/endothelial cell adhesion molecule 1)
- Tubb3 (tubulin, beta 3 class III)
- Kdr (kinase insert domain protein receptor)
- B3glct (beta-3-glucosyltransferase)
- Wnt5a (WNT family member 5A)
- F11r (F11 receptor)
- Notch2 (notch 2)
- Angpt2 (angiopoietin 2)
- Wnt8a (WNT family member 8A)
- Tmsb4x (thymosin, beta 4, X chromosome)
- Nrp1 (neuropilin 1)
- Plxna1 (plexin A1)
- Gpsm2 (G-protein signalling modulator 2 (AGS3-like, C. elegans))
- Has3 (hyaluronan synthase 3)
- Cdkn1c (cyclin dependent kinase inhibitor 1C)
- Notch1 (notch 1)
- Serpinh1 (serine (or cysteine) peptidase inhibitor, clade H, member 1)
- Notch4 (notch 4)
- Wnt7a (WNT family member 7A)
- Id1 (inhibitor of DNA binding 1, HLH protein)
- Zfp354c (zinc finger protein 354C)
- Kcne3 (potassium voltage-gated channel, Isk-related subfamily, gene 3)
- Cdkn2a (cyclin dependent kinase inhibitor 2A)
- Ano1 (anoctamin 1, calcium activated chloride channel)
- Dkk3 (dickkopf WNT signaling pathway inhibitor 3)
- Ociad1 (OCIA domain containing 1)
- Dkk1 (dickkopf WNT signaling pathway inhibitor 1)
- Vhl (von Hippel-Lindau tumor suppressor)
- Adamts9 (ADAM metallopeptidase with thrombospondin type 1 motif 9)
- Ccn2 (cellular communication network factor 2)
- Pofut2 (protein O-fucosyltransferase 2)
- Wnt8b (WNT family member 8B)
- Lamc2 (laminin, gamma 2)
- Amelx (amelogenin, X-linked)
- Dkk2 (dickkopf WNT signaling pathway inhibitor 2)
- Ano6 (anoctamin 6)
- Id3 (inhibitor of DNA binding 3)
- Emcn (endomucin)
- Scube3 (signal peptide, CUB domain, EGF-like 3)
- Palmd (palmdelphin)
- Lamc3 (laminin gamma 3)
- Has1 (hyaluronan synthase 1)
- Fbn1 (fibrillin 1)
- Lamb1 (laminin B1)
- Wnt5b (WNT family member 5B)
- Sema3a (sema domain, immunoglobulin domain (Ig), short basic domain, secreted, (semaphorin) 3A)
- Fbn2 (fibrillin 2)
- Has2 (hyaluronan synthase 2)
- Wnt7b (WNT family member 7B)
- Pdgfrb (platelet derived growth factor receptor, beta polypeptide)
- Aoc3 (amine oxidase, copper containing 3)
- Col4a1 (collagen, type IV, alpha 1)
